transition metal ion binding
Homo sapiens, Gene Ontology annotations

Binding to a transition metal ions; a transition metal is an element whose atom has an incomplete d-subshell of extranuclear electrons, or which gives rise to a cation or cations with an incomplete d-subshell. Transition metals often have more than one valency state. Biologically relevant transition metals include vanadium, manganese, iron, copper, cobalt, nickel, molybdenum and silver.

Identifier: GO:0046914
Parent terms: is a metal ion binding
Child terms with annotated genes: iron ion binding (153); copper ion binding (60); zinc ion binding (863); nickel cation binding (5); manganese ion binding (70); molybdenum ion binding (4); mercury ion binding (3); cadmium ion binding (5); cobalt ion binding (5)
Aspect: molecular function
Further genes annotated only to more specific terms: 1120
Evidence codes: IDA direct assay; IEA electronic annotation; IMP mutant phenotype

Genes annotated directly (2):
- PPP1CA (protein phosphatase 1 catalytic subunit alpha): enables, IDA PMID:30403291
- SNCB (synuclein beta): enables, IMP PMID:25495902

Genes annotated directly: enables, IEA (20):
FLG2, S100A4, RPTN, SNTN, FLG, S100G, S100A5, APP, HRNR, APLP1, S100A3, S100A2, CRNN, ALKBH8, APLP2, TCHH, S100A7, TCHHL1, S100P, S100A7A
